Organism: Homo sapiens
Source: MSigDB 2026.2.Hs, BioCarta pathways

Members (6):
- LPL (lipoprotein lipase)
- ACAT1 (acetyl-CoA acetyltransferase 1)
- CCL2 (C-C motif chemokine ligand 2)
- IL6 (interleukin 6)
- CSF1 (colony stimulating factor 1)
- LDLR (low density lipoprotein receptor)

Gene list: BIOCARTA_LDL_PATHWAY
Low-density lipoprotein (LDL) pathway during atherogenesis
